Organism: Rattus norvegicus
Source: Rat Genome Database disease ontology annotations
Evidence codes: ISO sequence orthology

Genes annotated directly (2):
- Polg (DNA polymerase gamma, catalytic subunit): ISO from ClinVar PMID:10814718; ISO from ClinVar PMID:11431686; ISO from ClinVar PMID:11555352; 2 more
- Tymp (thymidine phosphorylase): ISO from OMIM; ISO from ClinVar PMID:10852545

Disease: mitochondrial DNA depletion syndrome 1
A mitochondrial DNA depletion syndrome that is characterized by onset between the second and fifth decades of life of ptosis, progressive external ophthalmoplegia, gastrointestinal dysmotility, cachexia, diffuse leukoencephalopathy, peripheral neuropathy, and mitochondrial dysfunction, and has material basis in homozygous or compound heterozygous mutation in the nuclear-encoded thymidine phosphorylase gene (TYMP) on chromosome 22q13.
Identifier: DOID:0080119
Synonyms: mitochondrial DNA depletion syndrome 1 (MNGIE type); MITOCHONDRIAL NEUROGASTROINTESTINAL ENCEPHALOMYOPATHY; mitochondrial neurogastrointestinal encephalopathy syndrome, TYMP-related; MNGIE, TYMP-related; MTDPS1
Parent terms: is a autosomal recessive disease; is a Mitochondrial DNA Depletion Syndrome, MNGIE Type
